# TG(18:3(6Z,9Z,12Z)/20:2n6/18:3(6Z,9Z,12Z))

Organism: Homo sapiens
Source: Harmonizome dataset HMDB Metabolites of Enzymes
Set type: metabolite
Association: protein-metabolite associations by manual literature curation
Measurement: association by literature curation

Genes (34):
CPT1B, CETP, DGAT2, CD36, CES1, P4HB, APOB, MOGAT3, MTTP, MOGAT2, CPT2, CEL, PNPLA3, PNLIPRP1, PNPLA4, MGLL, LIPE, SLC27A1, APOA1, PLB1, PNLIPRP2, APOA4, APOC3, LIPA, LIPF,
LPL, DGAT1, MOGAT1, LIPC, CPT1A, LIPG, PNLIP, APOE, APOA5

Link: http://www.hmdb.ca/metabolites/HMDB53083
